microRNA set: UBXN2A
Species: Homo sapiens
Database: miEAA, NPInter mature

microRNAs (53):
- hsa-miR-130b-3p
- hsa-miR-578
- hsa-miR-302a-3p
- hsa-miR-130a-3p
- hsa-miR-4297
- hsa-miR-335-3p
- hsa-miR-520e-3p
- hsa-miR-142-3p
- hsa-miR-106b-3p
- hsa-miR-454-3p
- hsa-miR-877-3p
- hsa-miR-20b-3p
- hsa-miR-520c-3p
- hsa-miR-5195-3p
- hsa-miR-145-3p
- hsa-miR-762
- hsa-miR-301a-3p
- hsa-miR-301b-3p
- hsa-miR-18b-5p
- hsa-miR-3666
- hsa-miR-106a-3p
- hsa-miR-504-5p
- hsa-miR-519d-3p
- hsa-miR-302b-3p
- hsa-miR-1271-3p
- hsa-miR-384
- hsa-miR-520a-5p
- hsa-miR-1305
- hsa-miR-205-3p
- hsa-miR-138-2-3p
- hsa-miR-372-3p
- hsa-miR-373-3p
- hsa-miR-29a-5p
- hsa-miR-196b-3p
- hsa-miR-579-3p
- hsa-miR-18a-3p
- hsa-miR-526b-3p
- hsa-miR-5590-3p
- hsa-miR-4295
- hsa-miR-3118
- hsa-miR-486-3p
- hsa-miR-302e
- hsa-miR-520d-5p
- hsa-miR-1911-3p
- hsa-miR-511-5p
- hsa-miR-193b-3p
- hsa-miR-4272
- hsa-miR-340-5p
- hsa-miR-302d-3p
- hsa-miR-129-5p
- hsa-miR-339-3p
- hsa-miR-93-3p
- hsa-miR-520b-3p
